Organism: Homo sapiens
Source: Harmonizome dataset HMDB Metabolites of Enzymes
Set type: metabolite
Association: protein-metabolite associations by manual literature curation
Measurement: association by literature curation

Genes (34):
APOA1 APOA4 APOA5 APOB APOC3 APOE CD36 CEL CES1 CETP CPT1A CPT1B CPT2 DGAT1 DGAT2 LIPA LIPC LIPE LIPF LIPG LPL MGLL MOGAT1 MOGAT2 MOGAT3
MTTP P4HB PLB1 PNLIP PNLIPRP1 PNLIPRP2 PNPLA3 PNPLA4 SLC27A1

Gene list: TG(20:0/18:3(9Z,12Z,15Z)/20:3n6)
Link: http://www.hmdb.ca/metabolites/HMDB46089
